# trophectodermal cell differentiation (GO:0001829)

Organism: Homo sapiens
Source: miEAA, GO Annotations indirect mature

microRNAs (135):
hsa-let-7f-5p, hsa-miR-3664-3p, hsa-miR-1207-5p, hsa-miR-4756-5p, hsa-miR-4500, hsa-let-7a-5p, hsa-miR-8085, hsa-miR-576-5p, hsa-miR-6129, hsa-miR-320a-3p, hsa-miR-4640-3p, hsa-miR-6499-3p, hsa-miR-4716-3p, hsa-miR-363-5p, hsa-miR-4519, hsa-miR-3612, hsa-miR-7150, hsa-miR-3928-3p, hsa-miR-2110, hsa-miR-3160-3p, hsa-miR-4768-3p, hsa-miR-6893-5p, hsa-miR-4655-5p, hsa-miR-650, hsa-miR-6880-5p,
hsa-miR-4692, hsa-miR-98-5p, hsa-miR-485-5p, hsa-miR-377-3p, hsa-miR-484, hsa-miR-215-3p, hsa-miR-483-3p, hsa-miR-6747-3p, hsa-miR-4263, hsa-miR-516b-3p, hsa-miR-122-5p, hsa-miR-7162-5p, hsa-miR-877-5p, hsa-miR-4316, hsa-miR-6781-3p, hsa-let-7b-5p, hsa-miR-331-3p, hsa-miR-7154-3p, hsa-miR-665, hsa-miR-4735-5p, hsa-miR-1321, hsa-miR-6127, hsa-miR-9-5p, hsa-miR-6808-5p, hsa-miR-512-5p,
hsa-miR-1294, hsa-miR-3185, hsa-miR-6857-5p, hsa-miR-6133, hsa-miR-6130, hsa-miR-196a-5p, hsa-miR-5698, hsa-miR-7847-3p, hsa-miR-4510, hsa-miR-6831-5p, hsa-miR-337-3p, hsa-miR-4739, hsa-miR-324-3p, hsa-miR-7111-5p, hsa-miR-3175, hsa-let-7g-5p, hsa-miR-4723-5p, hsa-miR-3126-5p, hsa-miR-200a-3p, hsa-miR-3139, hsa-miR-28-5p, hsa-miR-1228-3p, hsa-miR-1-3p, hsa-miR-627-3p, hsa-miR-8069,
hsa-miR-6763-5p, hsa-miR-6784-3p, hsa-miR-4478, hsa-miR-510-5p, hsa-miR-3943, hsa-miR-4763-3p, hsa-miR-4450, hsa-miR-3929, hsa-miR-499b-5p, hsa-miR-4443, hsa-miR-6727-3p, hsa-miR-4650-3p, hsa-miR-6773-3p, hsa-miR-940, hsa-miR-6810-5p, hsa-miR-6794-5p, hsa-miR-3179, hsa-let-7e-5p, hsa-miR-3150a-3p, hsa-miR-6511b-3p, hsa-miR-6862-3p, hsa-miR-202-5p, hsa-miR-4302, hsa-miR-6834-5p, hsa-miR-6745,
hsa-miR-4458, hsa-miR-1827, hsa-miR-6864-5p, hsa-miR-92a-1-5p, hsa-miR-6870-5p, hsa-miR-101-3p, hsa-miR-2682-3p, hsa-miR-18a-3p, hsa-miR-6884-5p, hsa-miR-516a-3p, hsa-miR-708-5p, hsa-miR-7160-5p, hsa-miR-202-3p, hsa-miR-6731-5p, hsa-let-7c-5p, hsa-miR-6804-3p, hsa-miR-1229-3p, hsa-miR-7515, hsa-miR-92a-3p, hsa-miR-6875-5p, hsa-let-7i-5p, hsa-miR-26b-5p, hsa-miR-450a-2-3p, hsa-miR-3074-5p, hsa-miR-4433a-3p,
hsa-miR-3915, hsa-miR-483-5p, hsa-miR-6511a-3p, hsa-miR-6802-3p, hsa-miR-4736, hsa-let-7d-5p, hsa-miR-3927-3p, hsa-miR-296-3p, hsa-miR-4722-3p, hsa-miR-4514
